# cell-cell junction assembly

Organism: Mus musculus
Source: miEAA, miRPathDB GO Biological process mature

microRNAs (2):
mmu-miR-1904, mmu-miR-544-3p
